Relations of Homo sapiens SLC41A1 in curated interaction databases, through Pathway Commons

SLC41A1 interacts with AMIGO1 (IntAct/BioGRID) [PMID 32296183]; AQP6 (IntAct/BioGRID) [PMID 32296183]; AVPR2 (IntAct/BioGRID) [PMID 32296183]; CD79A (IntAct/BioGRID) [PMID 32296183]; CLN5 (IntAct/BioGRID) [PMID 32296183]; ELAVL1 (BioGRID) [PMID 19322201]; ELOVL7 (IntAct/BioGRID) [PMID 32296183]; ERGIC3 (IntAct/BioGRID) [PMID 32296183]; FAM174C (BioGRID) [PMID 35271311]; FFAR2 (IntAct/BioGRID) [PMID 32296183]; FFAR3 (IntAct/BioGRID) [PMID 32296183]; GJA5 (IntAct/BioGRID) [PMID 32296183]; GJB5 (IntAct/BioGRID) [PMID 32296183]; GPR101 (IntAct/BioGRID) [PMID 32296183]; GPR152 (IntAct/BioGRID) [PMID 32296183]; GPR42 (IntAct/BioGRID) [PMID 32296183]; GPR61 (IntAct) [PMID 32296183]; KASH5 (IntAct/BioGRID) [PMID 32296183]; LHFPL5 (IntAct/BioGRID) [PMID 32296183]; LYPD3 (IntAct/BioGRID) [PMID 26186194, 28514442, 33961781]; NT5E (BioGRID) [PMID 26186194]; OPRM1 (IntAct/BioGRID) [PMID 32296183]; SCAMP2 (IntAct) [PMID 32296183]; SLC10A1 (IntAct/BioGRID) [PMID 32296183]; SLC10A6 (IntAct/BioGRID) [PMID 32296183].
SLC41A1 interacts with SLC13A4 (IntAct/BioGRID) [PMID 32296183]; SLC23A2 (BioGRID) [PMID 32296183]; SLC35A5 (BioGRID) [PMID 26186194]; SSMEM1 (IntAct/BioGRID) [PMID 32296183]; SYNDIG1 (IntAct/BioGRID) [PMID 32296183]; SYPL2 (IntAct/BioGRID) [PMID 32296183]; TAAR9 (IntAct/BioGRID) [PMID 32296183]; TBXA2R (IntAct/BioGRID) [PMID 32296183]; TLCD4 (IntAct/BioGRID) [PMID 32296183]; TMEM237 (IntAct/BioGRID) [PMID 32296183]; TMEM248 (IntAct/BioGRID) [PMID 32296183]; TMEM31 (BioGRID) [PMID 32296183]; TNFRSF10C (BioGRID) [PMID 33961781]; TRHR (IntAct/BioGRID) [PMID 32296183].